Set: MBNL1
Species: Homo sapiens
Database: Harmonizome dataset Pathway Commons Protein-Protein Interactions
Description: muscleblind-like splicing regulator 1.  (NCBI Entrez Gene Database, 4154)
Link: http://www.ncbi.nlm.nih.gov/gene/4154
Set type: interacting protein
Association: protein-protein associations from low-throughput or high-throughput protein-protein interaction data
Measurement: association by data aggregation

Genes (549):
G3BP1, CAPZB, HK2, SARS1, SNRPD1, RPS11, CAD, BYSL, EPS15L1, SMARCA5, PFDN2, HBG1, NAPA, RPL7, TOMM34, GANAB, AP2M1, RPS18, KRT16, HSPA8, DDX5, HSPD1, HSPA5, ARL2, PPP1CB,
RPS24, PRDX6, SMARCA4, DRG1, CHCHD3, CNOT1, CSNK2B, MRTO4, KHSRP, YWHAB, AK2, RPS9, EBNA1BP2, NUDT21, RPL35, RPL18A, DDX6, ANXA1, CAPRIN1, CELF1, SRM, STOM, CCAR1, H4C6, ARF5,
MAPK1, ZNHIT3, RPL15, ILF2, CNBP, MAP4, TIAL1, STAT5B, IPO7, RPS21, VCP, ACAT1, ACTR2, ACTR3, PCBP2, IGF2BP1, RPL19, TBC1D15, PDCD6, PSMA4, PPP1CC, HNRNPAB, SNRNP70, CFL1, MRPL43,
ALYREF, TOP2A, LRPPRC, DHX30, SLIRP, VTA1, KPNB1, HNRNPF, RPL3, MEMO1, RPL30, NUCLEOLIN, HNRNPC, TOP1, MYO18A, MAX, SF1, MTREX, RARS1, UBAP2L, PSMD12, CORO1C, QARS, EDC4, PRPF8,
GART, DYNC1H1, HNRNPH2, EIF3C, PGAM5, MIF, SLC25A5, PSMD9, EMD, FLNA, GCN1, MACF1, PTGES3, RPS5, FLNC, ACO2, S100A8, CLIC1, PLEC, SCAP, PYCR1, TPR, FUBP3, RPL5, GAPDH,
EIF3K, RPS2, HNRNPH1, MATR3, APOE, PRMT1, MCM5, RPA1, ITSN2, CAPNS1, PHGDH, SRP9, DAZAP1, RPL38, PSMD13, PIN1, PRDX2, RAVER1, RPL21, PMVK, HP1BP3, PES1, IARS1, AP2S1, HBG2,
EIF2S1, RPS26, CBX3, MTHFD1, TRAP1, SDHA, YWHAE, STMN1, RPL4, NUP188, PFKP, EIF3E, RPS6, RPL10, VCL, PRMT5, TFAM, MCM7, RPL6, PHF5A, NUP214, EIF3I, CSE1L, SCRIB, ARCN1,
LARP1, FSCN1, LYPLA1, RUVBL2, DECR1, EEF2, PSMC6, EIF4G2, KRT19, PFN1, RPL13, ANP32B, RPS27, RPS7, PAICS, SMCHD1, SPTBN1, RPL7A, CHMP2A, RPS15A, NQO1, RPSA, ELAVL1, ITGA4, TARDBP,
RAB10, RPL13A, PHB2, KPNA2, EPN1, ACTC1, SLC2A1, YTHDF2, RPL23A, RAP1B, IPO5, HMGB2, PRRC2C, UBE2M, SYNCRIP, NDUFS3, LYPLA2, DDX1, CCT8, DDX3X, HSPA9, PPID, HSPE1, YES1, PSMA7,
EIF4E, LARS1, CCT7, VPS35, LSM3, ANKHD1, NSUN2, ALDH18A1, RCC2, MRPS23, ATXN2L, RPN1, PDCD10, PARP1, TUFM, RBM3, PSMD11, ATP5F1C, PTPN11, CTSH, VCAM1, DBN1, GSTK1, MDN1, BIN1,
NUDC, IGF2BP2, DDX39B, HSD17B10, PUM1, KRT9, ADAMTSL4, EIF4G1, UCK2, ESD, PSMB2, FLNB, CD2AP, DDX21, EEF1B2, TAF1, UBC, DHX16, BLVRB, ABI3BP, IST1, SNRPD2, PPA1, ACP1, PCBP1,
VDAC2, STIP1, GSTP1, DDX18, HSP90AA1, CYCS, RPS3A, RPL32, RPL11, EIF4H, NDUFA2, MYL6, RPL22, RPS23, H3-4, TXN, DHX15, GRB2, CAPN1, PFKL, RPS13, HIP1R, GMPS, ALDOA, LMNA,
WDR36, SND1, KIF2C, RACK1, MYBBP1A, SEPTIN7, DIAPH1, MYH9, SF3B3, PPIH, EIF3D, CBL, FBL, ESYT1, FERMT3, KRT8, ACSM3, PSMA1, RPL10A, PCM1, AIMP2, SNRPD3, PPIL1, INPPL1, MARS1,
VDAC1, HEATR1, RPS14, SDCBP, SRSF6, RPS4X, NONO, TTC9C, CCT5, TCERG1, CTSD, COASY, CIRBP, RPS28, PABPC4, PAFAH1B3, HNRNPD, PRKDC, SFPQ, ANKRD17, YWHAZ, DDOST, VASP, TARS1, SEC24C,
ACTN4, APRT, QKI, RPS19, HBA2, RPL18, UBL5, HNRNPR, H1-4, HSPA1B, ATAD3A, IDH3A, MRPL19, TYMS, RFC4, PICALM, RAN, RPLP0, APP, VIM, AP2A1, VAMP8, LDHA, PTPN23, E2F1,
UBR4, YBX1, GP1BB, RANBP1, H1-10, PI4KA, RCC1, EIF3L, RPL26, XPO1, GALK1, UTP18, AARS1, RPS3, PSMD2, FASN, EIF3A, ABCE1, SNX3, HNRNPL, TTLL12, FKBP4, SEC31A, H2BC13, MACROH2A1,
RSL1D1, NUP210, IGF2R, NACA, PPP1CA, CDK1, FARSB, TCP1, RAC1, MCM4, ARPC3, NAA15, HNRNPDL, LRRC59, SRP14, ETF1, PCMT1, CCT3, HNRNPA3, RBMX, PNP, CAPZA1, PDCD6IP, NAA38, CCT6A,
PHB1, UPF1, DNM2, KRT6A, RPL31, KIDINS220, RPL23, CPSF7, ATP5ME, SRSF9, PPP2R1A, VARS1, HNRNPM, SNRPF, NDUFS1, PABPC1, NTPCR, ATP5F1A, HBZ, RPL17, TMPO, MYC, PPT1, PSME3, ITGA5,
TNPO1, KRT2, EPRS1, XRCC6, DNAJC7, DDX42, PIK3R2, LGALS1, EIF4A3, S100A7, SSRP1, SRSF1, HSPB1, HNRNPK, HNRNPA1, IMMT, HBE1, TUBB4B, XRCC5, STON2, HIP1, PRPF3, CCT4, HNRNPU, GOLGA7,
XPO5, CLTA, HNRNPH3, BUB3, CRKL, RPL12, CHD4, PSMB1, RAC2, PTBP1, EFTUD2, CLTC, PDHA1, MCM2, DARS1, BOLA2, NUP93, NOP56, SNRNP200, EPS15, CCT2, ZYX, PRDX1, GTF2B, RAB35,
SART3, SYK, EEF1D, VAPA, DHX9, CACYBP, HADHA, TAGLN2, SRI, RPS20, UBE2NL, RBM4, GNAI3, SDHB, GLRX3, HNRNPA0, DDX17, HSP90AB1, MACROD1, ERLIN1, YARS1, DNMT1, SAR1B, U2AF2, FN1,
PPIA, CHMP4B, RBM14, PSMC5, LMNB1, ATP5F1B, NUP155, AKR7A2, COPA, HNRNPA2B1, AFDN, LONP1, TUBB6, HMGA1, PSMD3, FUBP1, TUBB, FUS, GNB1L, IGHG1, CSNK1A1, MAPRE1, RAP2B, FLOT1
